# dynactin binding

Organism: Sus scrofa
Source: Gene Ontology annotations
Aspect: molecular function
Evidence codes: IBA biological aspect of ancestor; IEA electronic annotation

Binding to a dynactin complex; a large protein complex that activates dynein-based motor activity.

Genes annotated directly (8):
- A0A287BPC4: enables, IBA
- BICD1 (BICD cargo adaptor 1): enables, IBA; IEA
- BICD2 (BICD cargo adaptor 2): enables, IBA; IEA
- HTT (huntingtin): enables, IEA
- RUFY4 (RUN and FYVE domain containing 4): enables, IEA
- SNX5 (sorting nexin 5): enables, IBA
- SNX6 (sorting nexin 6): enables, IBA; IEA
- SPTBN5 (spectrin beta, non-erythrocytic 5): enables, IEA

Identifier: GO:0034452
Parent terms: is a cytoskeletal protein binding
